Organism: Homo sapiens
Source: Enrichr library Rummagene transcription factors
Set type: gene sets mined from supplementary tables of open-access papers
Resource: https://rummagene.com/

Genes (25):
ADAMTSL4, ANP32E, APH1A, ARNT, CA14, CERS2, CIART, CTSK, CTSS, ECM1, ENSA, GOLPH3L, HORMAD1, MCL1, MRPS21, MTMR11, OTUD7B, PLEKHO1, PRPF3, RPRD2, SETDB1, SF3B4, SV2A, TARS2, VPS45

Gene list: PMC8046804-41467 2021 22478 MOESM11 ESM.xlsx-Amp AA-TCGA-Unnamed 4 TEAD1
Study: PMC8046804
